Organism: Drosophila melanogaster
Source: GTRD 18.06
Method: at least one ChIP-seq meta-cluster of the factor in the promoter, -1000 to +100 bp from the transcription start site

Bound genes (87):
- Abd-B (Abdominal B)
- Alg3 (ALG3, alpha-1,3- mannosyltransferase)
- Ant2 (Adenine nucleotide translocase 2)
- ara (araucan)
- B-H1 (BarH1)
- bib (big brain)
- Bicra (BRD4 interacting chromatin remodeling complex associated protein)
- bs (blistered)
- CG11145 (uncharacterized protein)
- CG12605 (uncharacterized protein)
- CG13293 (uncharacterized protein)
- CG13380 (uncharacterized protein)
- CG14042 (uncharacterized protein)
- CG1628 (uncharacterized protein)
- CG3097 (uncharacterized protein)
- CG3349 (uncharacterized protein)
- CG4174 (uncharacterized protein)
- CG43693 (uncharacterized protein)
- CG4496 (uncharacterized protein)
- CG6231 (uncharacterized protein)
- CG9016 (uncharacterized protein)
- Cyp18a1 (Cytochrome P450 18a1)
- Dfd (Deformed)
- dhd (deadhead)
- dikar (dikar)
- disco (disconnected)
- Dr (Drop)
- E(spl)m8-HLH (Enhancer of split m8, helix-loop-helix)
- eIF2Bbeta (eukaryotic translation initiation factor 2B subunit beta)
- en (engrailed)
- erm (earmuff)
- Ets65A (Ets at 65A)
- eya (eyes absent)
- FBgn0284250
- fd96Cb (forkhead domain 96Cb)
- fkh (fork head)
- FucT6 (alpha1,6-fucosyltransferase)
- gl (glass)
- grim (grim)
- Gsc (Goosecoid)
- H15 (H15)
- Keap1 (Keap1)
- lmd (lame duck)
- lncRNA:CR14310 (long non-coding RNA:CR14310)
- lncRNA:CR30009 (long non-coding RNA:CR30009)
- lncRNA:CR31386 (long non-coding RNA:CR31386)
- lncRNA:CR31840 (long non-coding RNA:CR31840)
- lncRNA:CR43126 (long non-coding RNA:CR43126)
- lncRNA:CR43431 (long non-coding RNA:CR43431)
- lncRNA:CR43724 (long non-coding RNA:CR43724)
- lncRNA:CR44933 (long non-coding RNA:CR44933)
- lncRNA:CR45559 (long non-coding RNA:CR45559)
- lncRNA:CR45582 (long non-coding RNA:CR45582)
- lncRNA:CR45610 (long non-coding RNA:CR45610)
- lncRNA:CR45911 (long non-coding RNA:CR45911)
- lncRNA:CR46200 (long non-coding RNA:CR46200)
- lncRNA:CR46257 (long non-coding RNA:CR46257)
- lncRNA:marge (long non-coding RNA:marge)
- lov (jim lovell)
- mir-9370 (mir-9370 stem loop)
- mira (miranda)
- Not1 (Not1)
- Optix (optix)
- orion (orion)
- Oseg2 (Outer segment 2)
- pigs (pickled eggs)
- PKD (Protein Kinase D)
- Poxm (Pox meso)
- Poxn (Pox neuro)
- run (runt)
- sens-2 (senseless-2)
- sesB (stress-sensitive B)
- Sox21b (Sox21b)
- sp3 (spermathreecae)
- SP555 (SP555)
- stumps (stumps)
- Taf4 (TBP-associated factor 4)
- TBC1D23 (TBC1 domain family member 23)
- tin (tinman)
- Tlk (Tousled-like kinase)
- Tob (Transducer of ERBB2)
- tRNA:Pro-CGG-2-3 (transfer RNA:Proline-CGG 2-3)
- TrxT (Thioredoxin T)
- Ugalt (UDP-galactose transporter)
- unc-4 (unc-4)
- VepD (Ventrally-expressed protein D)
- Vsx1 (Visual system homeobox 1)

Factor: l(3)neo38 (lethal (3) neo38)
